Organism: Homo sapiens
Source: DSigDB
Evidence: text mining of abstracts

Genes named with it (12):
- CD4 (CD4 molecule): PMID 23991394, 22118173, 22558301, 21890776, 21418688, 24303220
- CYP2C8 (cytochrome P450 family 2 subfamily C member 8): PMID 20819434, 24910189, 24910189, 24910189, 24910189, 24910189
- CYREN (cell cycle regulator of NHEJ): PMID 21597402, 21106185, 24094504, 22850996, 23188583, 21055006
- EMB (embigin): PMID 23166667, 21575292, 20937182, 21756518, 21562102
- GRN (granulin precursor): PMID 20074413, 21575292, 20937182, 24200275, 20937184
- HSPD1 (heat shock protein family D (Hsp60) member 1): PMID 24292757, 23493797, 24264693, 21404655, 21880973
- IFNG (interferon gamma): PMID 20843412, 20444533, 20435388, 23737114, 21404655, 23989402
- PLXNA3 (plexin A3): PMID 21071220, 20932607, 23103177, 20933169, 21365873
- RNF34 (ring finger protein 34): PMID 23834035, 23226311, 25038381, 24884632, 24172155, 22075601
- SLC17A5 (solute carrier family 17 member 5): PMID 23166667, 25038381, 20843416, 24172155, 23188583, 23289995
- TNF (tumor necrosis factor): PMID 20133411, 20133411, 20514598, 21131707, 21630616
- TPM3 (tropomyosin 3): PMID 21890414, 23834035, 24282636, 21418815, 21518616, 23226311

Compound: Ethambutol dihydrochloride
